Organism: Mus musculus
Source: MSigDB 2026.2.Mm, Mammalian Phenotype Ontology

Members (18):
Cyp26a1 Egr2 En1 Fbln1 Gbx2 Gli3 Hoxa1 Hoxa2 Hoxb1 Hoxb2 Ift172 Ldb1 Lmx1a Lmx1b Mafb Rpl38 Wnt1 Zic2

Gene set: MP_ABNORMAL_NEUROMERE_MORPHOLOGY
any structural anomaly of the segments of the developing neural tube
Exact source: MP:0003208
